TG(18:2(9Z,12Z)/20:1(11Z)/20:2n6)
Homo sapiens, Harmonizome dataset HMDB Metabolites of Enzymes

Link: http://www.hmdb.ca/metabolites/HMDB52563
Set type: metabolite
Association: protein-metabolite associations by manual literature curation
Measurement: association by literature curation

Genes (34):
- APOA1 (apolipoprotein A1)
- APOA4 (apolipoprotein A4)
- APOA5 (apolipoprotein A5)
- APOB (apolipoprotein B)
- APOC3 (apolipoprotein C3)
- APOE (apolipoprotein E)
- CD36 (CD36 molecule (CD36 blood group))
- CEL (carboxyl ester lipase)
- CES1 (carboxylesterase 1)
- CETP (cholesteryl ester transfer protein)
- CPT1A (carnitine palmitoyltransferase 1A)
- CPT1B (carnitine palmitoyltransferase 1B)
- CPT2 (carnitine palmitoyltransferase 2)
- DGAT1 (diacylglycerol O-acyltransferase 1)
- DGAT2 (diacylglycerol O-acyltransferase 2)
- LIPA (lipase A, lysosomal acid type)
- LIPC (lipase C, hepatic type)
- LIPE (lipase E, hormone sensitive type)
- LIPF (lipase F, gastric type)
- LIPG (lipase G, endothelial type)
- LPL (lipoprotein lipase)
- MGLL (monoglyceride lipase)
- MOGAT1 (monoacylglycerol O-acyltransferase 1)
- MOGAT2 (monoacylglycerol O-acyltransferase 2)
- MOGAT3 (monoacylglycerol O-acyltransferase 3)
- MTTP (microsomal triglyceride transfer protein)
- P4HB (prolyl 4-hydroxylase subunit beta)
- PLB1 (phospholipase B1)
- PNLIP (pancreatic lipase)
- PNLIPRP1 (pancreatic lipase related protein 1)
- PNLIPRP2 (pancreatic lipase related protein 2 (gene/pseudogene))
- PNPLA3 (patatin like domain 3, 1-acylglycerol-3-phosphate O-acyltransferase)
- PNPLA4 (patatin like domain 4, phospholipase and triacylglycerol lipase)
- SLC27A1 (solute carrier family 27 member 1)
